axon target recognition
Danio rerio, Gene Ontology annotations

The process in which an axon recognizes and binds to a set of cells with which it may form stable connections.

Identifier: GO:0007412
Parent terms: is a cell communication; part of axonogenesis
Aspect: biological process
Evidence codes: IDA direct assay; IMP mutant phenotype

Genes annotated directly (3):
- top2b (DNA topoisomerase II beta): acts upstream of or within, IMP PMID:21610027
- efnb2a (ephrin B2a): acts upstream of or within, IDA PMID:17507550; IMP PMID:17507550
- col4a5 (collagen type IV alpha 5 chain): acts upstream of or within, IMP PMID:17982451
